Organism: Homo sapiens
Source: DisGeNET, all sources
Class: Finding

Score 0.1 to 0.3 (6):
GHR LBR NT5E PTPN11 VCP EMG1

Disease: Abnormal joint morphology
UMLS: C0240083
